GO term: methylmalonate-semialdehyde dehydrogenase (acylating, NAD+) activity
Species: Candida albicans SC5314
Database: Gene Ontology annotations
Description: Catalysis of the reaction: 2-methyl-3-oxopropanoate + CoA + NAD+ = propanoyl-CoA + hydrogencarbonate + NADH + H+. Can also use malonate (3-oxopropanoate) as a substrate. The reaction occurs in two steps with the decarboxylation process preceding CoA-binding. Bicarbonate rather than CO2 is released as a final product.
Identifier: GO:0004491
Parent terms: is a oxidoreductase activity, acting on the aldehyde or oxo group of donors, NAD or NADP as acceptor
Aspect: molecular function
Evidence codes: IBA biological aspect of ancestor; IEA electronic annotation

Genes annotated directly (1):
- ALD6 (Ald6p): enables, IEA; IBA
